Relations of Homo sapiens ABRAXAS2 in curated interaction databases, through Pathway Commons

ABRAXAS2 interacts with ANKRD28 (IntAct/BioGRID) [PMID 24255178]; ARHGEF40 (IntAct/BioGRID) [PMID 32203420]; ARRDC1 (IntAct/BioGRID) [PMID 26186194, 28514442, 33961781]; ATF4 (BioGRID) [PMID 30854784]; AUP1 (IntAct/BioGRID) [PMID 26186194, 28514442, 33961781]; B4GALNT3 (BioGRID) [PMID 33961781]; BABAM1 (IntAct/BioGRID) [PMID 19214193, 19615732, 21282113, 24075985, 25283148, 26186194 and 6 more]; BABAM2 (IntAct/BioGRID) [PMID 17353931, 19615732, 21282113, 22863883, 24075985, 25283148 and 5 more]; BIRC6 (BioGRID) [PMID 26186194, 33961781]; BRCC3 (IntAct/BioGRID) [PMID 19615732, 20032457, 20656690, 21282113, 22863883, 24075985 and 9 more]; BSPRY (BioGRID) [PMID 33961781]; C2orf73 (BioGRID) [PMID 33961781]; C9orf85 (BioGRID) [PMID 33961781]; CCNF (BioGRID) [PMID 36114006]; CFTR (IntAct) [PMID 36012204]; COPS2 (IntAct) [PMID 19214193]; COPS3 (IntAct) [PMID 19214193]; COPS4 (IntAct) [PMID 19214193]; COPS5 (IntAct) [PMID 19214193]; COPS6 (IntAct) [PMID 19214193]; COPS7A (IntAct) [PMID 19214193]; COPS8 (IntAct) [PMID 19214193]; CYTIP (IntAct/BioGRID) [PMID 26186194, 28514442, 33961781]; DCP1A (BioGRID) [PMID 29395067]; DCUN1D1 (IntAct/BioGRID) [PMID 32296183].
ABRAXAS2 interacts with DDB1 (IntAct) [PMID 19214193]; DEF6 (IntAct/BioGRID) [PMID 26186194, 28514442, 33961781]; DIABLO (BioGRID) [PMID 32877691]; DNAJB3 (BioGRID) [PMID 33957083]; DNAJC25 (BioGRID) [PMID 33961781]; DNAJC6 (BioGRID) [PMID 33957083]; DPP9 (BioGRID) [PMID 33961781]; ELAVL1 (BioGRID) [PMID 19322201]; ENTR1 (BioGRID) [PMID 29395067]; ENTREP3 (IntAct/BioGRID) [PMID 28514442]; FAM168A (BioGRID) [PMID 33961781]; FERMT1 (BioGRID) [PMID 33961781]; GRB2 (IntAct/BioGRID) [PMID 19380743]; GTPBP1 (BioGRID) [PMID 33961781]; HNRNPA2B1 (BioGRID) [PMID 22863883]; HSPA1A (BioGRID) [PMID 32687490]; HSPA1B (BioGRID) [PMID 32687490]; HSPA7 (BioGRID) [PMID 32687490]; HUWE1 (IntAct/BioGRID) [PMID 19214193, 22863883]; IFNAR1 (BioGRID) [PMID 24075985]; IGHG1 (IntAct) [PMID 28514442]; IGHG2 (IntAct) [PMID 28514442]; INS (BioGRID) [PMID 32457219]; KLHL10 (IntAct/BioGRID) [PMID 28514442]; LAMC1 (IntAct/BioGRID) [PMID 26186194, 28514442, 33961781].
ABRAXAS2 interacts with LOXL4 (BioGRID) [PMID 33961781]; NGB (BioGRID) [PMID 31405213]; NLRP3 (BioGRID) [PMID 30787184]; NUMA1 (BioGRID) [PMID 26195665]; NUP62 (BioGRID) [PMID 33961781]; ODF1 (IntAct/BioGRID) [PMID 28514442, 33961781]; OGT (BioGRID) [PMID 32994395]; OPTN (IntAct) [PMID 20195357]; PAAF1 (IntAct) [PMID 19214193]; PDLIM7 (IntAct) [PMID 28514442]; PLEKHA4 (BioGRID) [PMID 31091453]; PNOC (BioGRID) [PMID 33961781]; POC1B (BioGRID) [PMID 33961781]; PPP2R5A (BioGRID) [PMID 26186194, 28514442]; PPP2R5B (BioGRID) [PMID 26186194, 28514442]; PRKN (BioGRID) [PMID 35256949]; PSMA7 (IntAct) [PMID 19214193]; PSMC1 (IntAct) [PMID 19214193]; PSMC2 (IntAct) [PMID 19214193]; PSMC3 (IntAct) [PMID 19214193]; PSMC4 (IntAct) [PMID 19214193]; PSMC5 (IntAct/BioGRID) [PMID 19214193, 28514442, 33961781]; PSMD1 (IntAct) [PMID 19214193]; PSMD10 (IntAct) [PMID 19214193]; PSMD11 (IntAct) [PMID 19214193].
ABRAXAS2 interacts with PSMD12 (IntAct) [PMID 19214193]; PSMD14 (IntAct) [PMID 19214193]; PSMD2 (IntAct) [PMID 19214193]; PSMD3 (IntAct) [PMID 19214193]; PSMD5 (IntAct) [PMID 19214193]; PSMD6 (IntAct) [PMID 19214193]; PSMD7 (IntAct) [PMID 19214193]; RNF20 (IntAct) [PMID 19214193]; RNF43 (BioGRID) [PMID 35676246]; SH2B3 (BioGRID) [PMID 30755420]; SHMT1 (BioGRID) [PMID 24075985]; SHMT2 (IntAct/BioGRID) [PMID 24075985, 28514442, 31142841, 31253574, 33961781]; SMURF2 (BIND/IntAct/BioGRID/HPRD) [PMID 15231748]; SNX27 (BioGRID) [PMID 34315543]; SPAG9 (BioGRID) [PMID 22863883]; SPINK14 (BioGRID) [PMID 33961781]; STK11 (IntAct/BioGRID) [PMID 28514442, 33961781]; SUV39H1 (IntAct/BioGRID) [PMID 28514442, 33961781]; SYK (IntAct/BioGRID) [PMID 32707033]; TAFA4 (IntAct/BioGRID) [PMID 28514442, 33961781]; THAP11 (IntAct/BioGRID) [PMID 26186194, 28514442, 33961781]; THAP5 (BioGRID) [PMID 21195082]; TNRC6A (BioGRID) [PMID 29395067]; TNS1 (IntAct/BioGRID) [PMID 27880917]; TNS2 (IntAct/BioGRID) [PMID 27432908, 27880917, 28675297].
ABRAXAS2 interacts with TNS4 (BioGRID) [PMID 33961781]; TP53 (IntAct/BioGRID) [PMID 25283148, 26186194, 28514442, 32807901, 33961781]; TRAF7 (IntAct/BioGRID) [PMID 26186194, 28514442, 33961781]; TRIM67 (BioGRID) [PMID 36215168]; TSC22D4 (BioGRID) [PMID 33961781]; TUBB2B (BioGRID) [PMID 33961781]; TXNDC9 (BioGRID) [PMID 22863883]; UBC (BioGRID) [PMID 19261749, 23314748]; UIMC1 (IntAct/BioGRID) [PMID 19615732]; USP7 (IntAct/BioGRID) [PMID 19615732, 25283148]; USP9Y (IntAct) [PMID 19214193]; WWP1 (BioGRID) [PMID 31340145]; WWP2 (BioGRID) [PMID 25071155, 31048545, 33961781]; XKRX (IntAct/BioGRID) [PMID 28514442]; XPO1 (BioGRID) [PMID 26673895]; ZNF653 (BioGRID) [PMID 33961781]; ZRANB1 (BioGRID) [PMID 35944360].
ABRAXAS2 is in a complex with SHMT1 (CORUM) [PMID 24075985]; SHMT2 (CORUM) [PMID 24075985].